Organism: Aspergillus nidulans FGSC A4
Source: Gene Ontology annotations
Aspect: biological process
Evidence codes: IEA electronic annotation

Genes annotated directly (1):
- hmt1 (protein HMT1): involved in, IEA

GO term: glutathione transmembrane import into vacuole
The directed movement of glutathione into the vacuole across the vacuolar membrane.
Identifier: GO:0071996
Synonyms: glutathione transport into vacuole
Parent terms: is a vacuolar transmembrane transport; is a glutathione transmembrane transport
